# oxidoreductase activity, acting on a sulfur group of donors

Organism: Danio rerio
Source: Gene Ontology annotations
Aspect: molecular function
Evidence codes: IBA biological aspect of ancestor; IEA electronic annotation

Catalysis of an oxidation-reduction (redox) reaction in which a sulfur-containing group acts as a hydrogen or electron donor and reduces a hydrogen or electron acceptor.

Genes annotated directly (2):
- srxn1 (sulfiredoxin 1 homolog (S. cerevisiae)): enables, IEA
- ifi30a (IFI30 lysosomal thiol reductase a): enables, IBA

Further genes annotated to more specific terms (32):
- chchd4a (coiled-coil-helix-coiled-coil-helix domain containing 4a)
- coa6 (cytochrome c oxidase assembly factor 6)
- coa7 (cytochrome c oxidase assembly factor 7)
- ero1a (endoplasmic reticulum oxidoreductase 1 alpha)
- ero1b (endoplasmic reticulum oxidoreductase 1 beta)
- glrx2 (glutaredoxin 2)
- gsr (glutathione-disulfide reductase)
- gsto2 (glutathione S-transferase omega 2)
- ifi30b (IFI30 lysosomal thiol reductase b)
- msraa (methionine sulfoxide reductase Aa)
- msrab (methionine sulfoxide reductase Ab)
- msrb1a (methionine sulfoxide reductase B1a)
- msrb1b (methionine sulfoxide reductase B1b)
- msrb2 (methionine sulfoxide reductase B2)
- msrb3 (methionine sulfoxide reductase B3)
- nxn (nucleoredoxin)
- pcyox1l (prenylcysteine oxidase 1 like)
- qsox1 (quiescin Q6 sulfhydryl oxidase 1)
- qsox2 (quiescin Q6 sulfhydryl oxidase 2)
- sco2 (synthesis of cytochrome C oxidase 2)
- selenbp1 (selenium binding protein 1)
- selenot1a (selenoprotein T, 1a)
- selenot2 (selenoprotein T, 2)
- sumf1 (sulfatase modifying factor 1)
- suox (sulfite oxidase)
- tmx1 (thioredoxin-related transmembrane protein 1)
- tmx2a (thioredoxin-related transmembrane protein 2a)
- tmx2b (thioredoxin-related transmembrane protein 2b)
- txndc17 (thioredoxin domain containing 17)
- txnl1 (thioredoxin-like 1)
- txnrd2.2 (thioredoxin reductase 2, tandem duplicate 2)
- txnrd3 (thioredoxin reductase 3)

Identifier: GO:0016667
Synonyms: oxidoreductase activity, acting on sulphur group of donors
Parent terms: is a oxidoreductase activity
Child terms with annotated genes: disulfide oxidoreductase activity (22); oxidoreductase activity, acting on a sulfur group of donors, NAD(P) as acceptor (8); oxidoreductase activity, acting on a sulfur group of donors, oxygen as acceptor (8); oxidoreductase activity, acting on a sulfur group of donors, disulfide as acceptor (8); oxidoreductase activity, acting on a sulfur group of donors, quinone or similar compound as acceptor (1); sulfiredoxin activity (1)
